wobble position ribose methylation
Saccharomyces cerevisiae S288C, Gene Ontology annotations

The process in which the ribose base of the nucleotide at position 34 in the anticodon of a tRNA is post-transcriptionally methylated at the 2'O position.

Identifier: GO:0002130
Parent terms: is a tRNA nucleoside ribose methylation
Aspect: biological process
Evidence codes: IBA biological aspect of ancestor; IDA direct assay; IMP mutant phenotype; IPI physical interaction

Genes annotated directly (3):
- RTT10 (tRNA (34-2'-O)-methyltransferase regulator RTT10): involved in, IMP PMID:22912484; IPI with TRM7 PMID:22912484
- TRM7 (tRNA methyltransferase TRM7): involved in, IDA PMID:11927565; IMP PMID:22912484; IBA
- TRM732 (tRNA methylation protein TRM732): involved in, IMP PMID:22912484; IPI with TRM7 PMID:22912484
